GO term: negative regulation of translational initiation in response to stress
Species: Homo sapiens
Database: Gene Ontology annotations
Description: Any process that stops, prevents or reduces the rate of translation initiation as a result of a stimulus indicating the organism is under stress.
Identifier: GO:0032057
Synonyms: down regulation of translation initiation in response to stress; down-regulation of translation initiation in response to stress; downregulation of translation initiation in response to stress
Parent terms: is a negative regulation of translational initiation; part of response to stress
Child terms with annotated genes: negative regulation of translation in response to oxidative stress (1)
Aspect: biological process
Evidence codes: IBA biological aspect of ancestor; IEA electronic annotation; ISS sequence or structural similarity; TAS traceable author statement

Genes annotated directly (4):
- ATF4 (activating transcription factor 4): involved in, ISS
- EIF2S1 (eukaryotic translation initiation factor 2 subunit alpha): involved in, ISS; IEA
- EIF2AK4 (eukaryotic translation initiation factor 2 alpha kinase 4): involved in, ISS; IBA
- EIF2AK3 (eukaryotic translation initiation factor 2 alpha kinase 3): involved in, TAS PMID:10677345; TAS PMID:12086964

Further genes annotated to more specific terms (1):
- PML (PML nuclear body scaffold)
